GO term: oxidoreductase activity, acting on single donors with incorporation of molecular oxygen
Species: Arabidopsis thaliana
Database: Gene Ontology annotations
Description: Catalysis of an oxidation-reduction (redox) reaction in which hydrogen or electrons are transferred from one donor, and molecular oxygen is incorporated into a donor.
Identifier: GO:0016701
Parent terms: is a oxidoreductase activity
Child terms with annotated genes: oxidoreductase activity, acting on single donors with incorporation of molecular oxygen, incorporation of two atoms of oxygen (32); oxidoreductase activity, acting on single donors with incorporation of molecular oxygen, incorporation of one atom of oxygen (internal monooxygenases or internal mixed function oxidases) (1); inositol oxygenase activity (4)
Aspect: molecular function
Evidence codes: IEA electronic annotation

Genes annotated directly (1):
- PDS1 (4-hydroxyphenylpyruvate dioxygenase): enables, IEA

Further genes annotated to more specific terms (36):
ALPHA DOX2, ARD1, ARD3, ARD4, AT1G18490, AT1G18720, AT1G74440, AT2G42670, AT3G58670, AT5G15120, AT5G39890, AT5G64250, ATARD2, CCD1, CCD7, CCD8, DOX1, GLY3, HGO, LigB, LOX1, LOX2, LOX3, LOX4, LOX5,
LOX6, MIOX1, MIOX2, MIOX4, MIOX5, NCED2, NCED3, NCED4, NCED5, NCED6, NCED9
